Organism: Mus musculus
Source: MSigDB 2026.2.Mm, Mammalian Phenotype Ontology

Members (16):
Ncoa1, Dhx33, Agrp, Skida1, Ccdc6, Zmynd11, Dio1, Gt(ROSA)26Sor, Dio2, Thrb, Ddx42, Ahcyl1, Camsap3, Gpd2, Thra, Mlec

Gene set: MP_INCREASED_THYROXINE_LEVEL
greater than the normal concentration of the major hormone derived from the thyroid gland; it normally affects cellular metabolism
Exact source: MP:0005470
